piP-body
Canis lupus familiaris, Gene Ontology annotations

A P granule that contains the PIWIL4-TDRD9 module, a set of proteins that act in the secondary piRNA pathway.

Identifier: GO:0071547
Parent terms: is a P granule
Aspect: cellular component
Evidence codes: IEA electronic annotation

Genes annotated directly (2):
- TDRD9 (tudor domain containing 9): located in, IEA
- TDRKH (tudor and KH domain containing): located in, IEA
